Organism: Danio rerio
Source: FishEnrichr library Phenotype GeneRIF
Set type: genes linked to the term through PubMed papers that mention both

Genes (14):
- bmp4 (bone morphogenetic protein 4)
- chrd (chordin)
- desi2 (desumoylating isopeptidase 2)
- diaph2 (diaphanous related formin 2)
- dkk1b (dickkopf WNT signaling pathway inhibitor 1b)
- efemp2a (EGF-like fibulin extracellular matrix protein 2a)
- foxa2 (forkhead box A2)
- foxa3 (forkhead box A3)
- prdm5 (PR domain containing 5)
- rnf111 (ring finger protein 111)
- s1pr2 (sphingosine-1-phosphate receptor 2)
- stat3 (signal transducer and activator of transcription 3 (acute-phase response factor))
- vsx1 (visual system homeobox 1 homolog, chx10-like)
- wnt8a (wingless-type MMTV integration site family, member 8a)

Set: prechordal plate
